Organism: Homo sapiens
Source: MSigDB 2026.2.Hs, GO biological process

Members (20):
ADA, ADK, AK5, DCK, DGUOK, DNPH1, GDA, GUK1, NT5C, NT5C1A, NT5C2, NT5DC4, NT5M, NUDT15, NUDT16, NUDT18, PNP, SAMHD1, TK2, XDH

Set: GOBP_PURINE_DEOXYRIBONUCLEOTIDE_METABOLIC_PROCESS
purine deoxyribonucleotide metabolic process
Exact source: GO:0009151
